Organism: Rattus norvegicus
Source: Rat Genome Database disease ontology annotations
Evidence codes: ISO sequence orthology

Genes annotated directly (1):
- Fdxr (ferredoxin reductase): ISO from OMIM; ISO from ClinVar PMID:25741868

Disease: auditory neuropathy and optic atrophy
A multiple mitochondrial dysfunctions syndrome characterized by bilateral auditory neuropathy and optic atrophy that has material basis in homozygous or compound heterozygous mutation in the FDXR gene on chromosome 17q25.
Identifier: DOID:0070735
Synonyms: ANOA; AUDITORY NEUROPATHY-OPTIC ATROPHY SYNDROME; FDXR-related condition; MMDS9A; multiple mitochondrial dysfunctions syndrome 9A
Parent terms: is a autosomal recessive disease; is a multiple mitochondrial dysfunctions syndrome; is a vestibulocochlear nerve disease; is a Auditory Neuropathy; is a Hereditary Optic Atrophies
